MANCR (mitotically associated long non coding RNA)
Homo sapiens, LncTarD

Positively regulated targets (1):
- RUNX2 (RUNX family transcription factor 2): Mantle cell lymphoma, ceRNA(miR-218), cell proliferation(+); PMID 31650163
